Organism: Homo sapiens
Source: Gene Ontology annotations
Aspect: biological process
Evidence codes: IDA direct assay; IEA electronic annotation; IMP mutant phenotype; ISS sequence or structural similarity

Genes annotated directly (32):
- ANGPT1 (angiopoietin 1): involved in, IDA PMID:19674970
- ICAM1 (intercellular adhesion molecule 1): involved in, IDA PMID:10903502
- TMEM215 (transmembrane protein 215): acts upstream of or within, IMP PMID:30370660
- FGG (fibrinogen gamma chain): involved in, IDA PMID:10903502; IEA
- PDPK1 (3-phosphoinositide dependent protein kinase 1): involved in, IMP (occurs in endothelial cell of umbilical vein; part of cellular response to hydrogen peroxide) PMID:26235810
- FGB (fibrinogen beta chain): involved in, IDA PMID:10903502
- MIR495 (microRNA 495): involved in, IDA (occurs in endothelial cell of umbilical vein) PMID:25466836
- RAMP2 (receptor activity modifying protein 2): involved in, IDA PMID:18097473
- TNFAIP3 (TNF alpha induced protein 3): involved in, IDA PMID:12885753
- CDH5 (cadherin 5): acts upstream of, IMP (occurs in endothelial cell of umbilical vein) PMID:31934175
- SCG2 (secretogranin II): involved in, IDA PMID:14970115
- KRIT1 (KRIT1 ankyrin repeat containing): involved in, IMP PMID:20616044
- FGA (fibrinogen alpha chain): involved in, IDA PMID:10903502; IEA
- ITGB3 (integrin subunit beta 3): involved in, IEA
- KDR (kinase insert domain receptor): involved in, IDA PMID:9804796
- GAS6 (growth arrest specific 6): involved in, IDA (occurs in endothelial cell of umbilical vein) PMID:16359517; IDA PMID:18680538; IDA PMID:18760998
- TERT (telomerase reverse transcriptase): involved in, IEA
- GATA2 (GATA binding protein 2): involved in, IMP (occurs in blood vessel endothelial cell) PMID:21788589
- MIR30E (microRNA 30e): involved in, IDA (occurs in endothelial cell of coronary artery) PMID:27464494
- MIR30B (microRNA 30b): involved in, IDA (occurs in endothelial cell of coronary artery) PMID:27464494
- IL4 (interleukin 4): involved in, IMP PMID:16034134
- TNIP2 (TNFAIP3 interacting protein 2): involved in, IDA PMID:12933576
- TEK (TEK receptor tyrosine kinase): involved in, ISS
- GATA3 (GATA binding protein 3): involved in, IMP PMID:19674970
- MIR590 (microRNA 590): involved in, IDA (part of low-density lipoprotein particle mediated signaling) PMID:26648441
- SEMA5A (semaphorin 5A): involved in, ISS
- MIR126 (microRNA 126): involved in, IMP (occurs in blood vessel endothelial cell; part of cellular response to vascular endothelial growth factor stimulus) PMID:18694566
- PAK4 (p21 (RAC1) activated kinase 4): involved in, IMP (occurs in blood vessel endothelial cell) PMID:21788589
- NFE2L2 (NFE2 like bZIP transcription factor 2): involved in, IMP (occurs in endothelial cell of umbilical vein) PMID:23043106
- SERPINE1 (serpin family E member 1): involved in, IMP PMID:18835034
- MAPK7 (mitogen-activated protein kinase 7): involved in, IMP (occurs in endothelial cell of umbilical vein) PMID:23043106
- IL13 (interleukin 13): involved in, IMP PMID:16034134

Shown not to apply (2):
- IL10 (interleukin 10): involved in, IMP PMID:16034134
- IL11 (interleukin 11): involved in, IMP PMID:16034134

GO term: negative regulation of endothelial cell apoptotic process
Any process that stops, prevents or reduces the frequency, rate or extent of endothelial cell apoptotic process.
Identifier: GO:2000352
Synonyms: negative regulation of apoptosis of endothelial cells; negative regulation of endothelial cell programmed cell death by apoptosis; negative regulation of killing of endothelial cells; negative regulation of programmed cell death of endothelial cells by apoptosis; negative regulation of programmed cell death, endothelial cells
Parent terms: is a negative regulation of apoptotic process; is a regulation of endothelial cell apoptotic process
Regulates: negatively regulates endothelial cell apoptotic process
